Structure: main olfactory bulb (part 2 of 8)
Species: Mus musculus
Database: Alliance of Genome Resources curated wild-type expression
Identifier: EMAPA:32809
Parent terms: part of olfactory lobe
Child terms with annotated genes: nucleus of lateral olfactory tract (15); main olfactory bulb subependymal zone (12); taenia tecta (13); main olfactory bulb layer (474)
Aspect: anatomical structure

Genes expressed here, continued:
- Cables1: (TS28, RNA in situ) PMID:16602821; (TS23, RNA in situ) PMID:16602821
- Cacna1c (calcium channel, voltage-dependent, L type, alpha 1C subunit): (TS28, RT-PCR)
- Cacna1d: (TS24, RNA in situ) PMID:19959638; (TS22, RNA in situ) PMID:19959638
- Cacna1g: (TS28, RNA in situ) PMID:16602821
- Cacna1s (calcium channel, voltage-dependent, L type, alpha 1S subunit): (TS23, RNA in situ) PMID:16602821; (TS28, RNA in situ) PMID:16602821
- Cacna2d2: (TS23, RNA in situ) PMID:16602821; (TS21, RNA in situ) PMID:15331424; 1 more
- Cacna2d3: (TS28, RT-PCR)
- Cacnb3: (TS28, RT-PCR)
- Cacng1: (TS23, RNA in situ) PMID:16602821; (TS28, RNA in situ) PMID:16602821
- Cacng3: (TS28, RT-PCR); (TS23, RNA in situ) PMID:16602821; 1 more
- Cacng4: (TS28, RT-PCR)
- Cacng5 (calcium channel, voltage-dependent, gamma subunit 5): (TS28, RNA in situ) PMID:16602821; (TS23, RNA in situ) PMID:16602821
- Cacng6: (TS28, RNA in situ) PMID:16602821; (TS23, RNA in situ) PMID:16602821
- Cacng7: (TS23, RNA in situ) PMID:16602821; (TS28, RNA in situ) PMID:16602821
- Cacng8: (TS23, RNA in situ) PMID:16602821; (TS28, RNA in situ) PMID:16602821
- Cad (carbamoyl-phosphate synthetase 2, aspartate transcarbamylase, and dihydroorotase): (TS22, RNA in situ) PMID:14681479
- Cadm1: (TS22, RNA in situ) PMID:11711859; (TS28, RNA in situ) PMID:16602821; 4 more
- Cadps: (TS28, RNA in situ) PMID:16602821; (TS24, immunohistochemistry) PMID:16506193; 1 more
- Calb1: (TS28, RT-PCR); (TS28, immunohistochemistry) PMID:10064882; 1 more
- Calb2: (TS28, RNA in situ) PMID:16602821; (TS24, RNA in situ) PMID:32857879; 6 more
- Calca: (TS25, RNA in situ) PMID:19062206; (TS26, RNA in situ) PMID:8261138; 1 more
- Calcb: (TS25, RNA in situ) PMID:19062206; (TS22, RNA in situ) PMID:14681479
- Calm1 (calmodulin 1): (TS28, RNA in situ) PMID:16602821; (TS22, RNA in situ) PMID:14681479
- Calm2: (TS22, RNA in situ) PMID:14681479
- Calm3: (TS22, RNA in situ) PMID:14681479
- Calr: (TS28, western) PMID:20015956
- Calu: (TS23, RNA in situ) PMID:16602821; (TS28, RNA in situ) PMID:16602821; 1 more
- Camk1: (TS28, RNA in situ) PMID:16602821; (TS28, RNA in situ) PMID:17056143; 3 more
- Camk1d: (TS28, RNA in situ) PMID:17056143; (TS27, RNA in situ) PMID:17056143; 1 more
- Camk1g: (TS28, RNA in situ) PMID:16602821; (TS28, RNA in situ) PMID:12637513; 4 more
- Camk2a: (TS28, RNA in situ) PMID:16602821; (TS23, RNA in situ) PMID:16602821; 1 more
- Camk2b: (TS23, RNA in situ) PMID:16602821; (TS28, RNA in situ) PMID:16602821; 1 more
- Camk2d: (TS23, RNA in situ) PMID:16602821; (TS28, RNA in situ) PMID:16602821
- Camk2g: (TS22, RNA in situ) PMID:14681479; (TS28, RNA in situ) PMID:16602821
- Camk2n1: (TS28, RT-PCR) PMID:20693275
- Camk2n1os: (TS28, RT-PCR) PMID:20693275
- Camk4: (TS28, RT-PCR); (TS28, RNA in situ) PMID:16602821; 1 more
- Camkk1: (TS28, RNA in situ) PMID:16602821; (TS23, RNA in situ) PMID:16602821
- Caml: (TS23, RNA in situ) PMID:16602821; (TS28, RNA in situ) PMID:16602821
- Camta1: (TS23, RNA in situ) PMID:16602821; (TS28, RNA in situ) PMID:16602821
- Cap1: (TS28, RNA in situ) PMID:16602821; (TS23, RNA in situ) PMID:16602821
- Capg: (TS23, RNA in situ) PMID:16602821; (TS28, RNA in situ) PMID:16602821
- Capn15 (calpain 15): (TS27, knock-in reporter) PMID:32885237
- Capn5: (TS28, RT-PCR); (TS28, knock-in reporter)
- Capn7: (TS28, RT-PCR)
- Caprin1: (TS28, RNA in situ) PMID:16602821; (TS23, RNA in situ) PMID:16602821
- Carm1 (coactivator-associated arginine methyltransferase 1): (TS27, RNA in situ) PMID:16033648; (TS28, RNA in situ) PMID:16602821
- Carns1: (TS22, RNA in situ) PMID:14681479
- Cars1: (TS22, RNA in situ) PMID:14681479
- Cask: (TS22, RNA in situ) PMID:14681479
- Casp12: (TS28, knock-in reporter)
- Casp2 (caspase 2): (TS28, RT-PCR)
- Casp3: (TS27, immunohistochemistry) PMID:20881139; (TS27, immunohistochemistry) PMID:18260139; 4 more
- Casp6: (TS28, RNA in situ) PMID:16602821
- Casp8: (TS28, RNA in situ) PMID:16602821; (TS23, RNA in situ) PMID:16602821
- Casr (calcium-sensing receptor): (TS23, RNA in situ) PMID:16602821; (TS28, RNA in situ) PMID:16602821
- Cat: (TS22, RNA in situ) PMID:14681479
- Cbfa2t2 (CBFA2/RUNX1 translocation partner 2): (TS22, RNA in situ) PMID:14681479
- Cbfa2t3: (TS28, RNA in situ) PMID:16602821
- Cbfb: (TS22, RNA in situ) PMID:14681479
- Cbln1: (TS23, RNA in situ) PMID:16930405; (TS23, RNA in situ) PMID:16602821; 8 more
- Cbln2: (TS21, RNA in situ) PMID:16930405; (TS23, RNA in situ) PMID:16930405; 8 more
- Cbln3 (cerebellin 3 precursor protein): (TS23, RNA in situ) PMID:16602821; (TS28, RNA in situ) PMID:16602821
- Cbln4: (TS23, RNA in situ) PMID:16602821; (TS28, RT-PCR) PMID:16930405; 3 more
- Cbr1: (TS22, RNA in situ) PMID:14681479
- Cbs: (TS27, RNA in situ) PMID:12588964
- Cbx1: (TS22, RNA in situ) PMID:14681479
- Cbx2: (TS26, RNA in situ) PMID:16786585
- Cbx4 (chromobox 4): (TS26, RNA in situ) PMID:16786585
- Cbx5: (TS28, RNA in situ) PMID:16602821; (TS23, RNA in situ) PMID:16602821; 1 more
- Cbx7: (TS26, RNA in situ) PMID:16786585
- Cbx8: (TS26, RNA in situ) PMID:16786585
- Ccdc163: (TS23, RNA in situ) PMID:16602821; (TS28, RNA in situ) PMID:16602821
- Ccdc91: (TS23, RNA in situ) PMID:16602821; (TS28, RNA in situ) PMID:16602821
- Cck: (TS28, RT-PCR); (TS28, knock-in reporter) PMID:24194600; 2 more
- Cckbr: (TS23, RNA in situ) PMID:16602821; (TS28, RNA in situ) PMID:16602821
- Ccl12: (TS28, RNA in situ) PMID:16602821; (TS23, RNA in situ) PMID:16602821
- Ccl17: (TS28, RNA in situ) PMID:16602821
- Ccl2: (TS28, RNA in situ) PMID:16602821; (TS23, RNA in situ) PMID:16602821
- Ccl25: (TS23, RNA in situ) PMID:16602821; (TS28, RNA in situ) PMID:16602821
- Ccl4: (TS28, RNA in situ) PMID:16602821
- Ccl5: (TS28, RNA in situ) PMID:16602821
- Ccl7: (TS28, RNA in situ) PMID:16602821
- Ccl9: (TS28, RT-PCR)
- Ccn2: (TS27, RNA in situ) PMID:12712324; (TS26, RNA in situ) PMID:12712324
- Ccn3: (TS28, RNA in situ) PMID:16602821; (TS23, RNA in situ) PMID:16602821
- Ccna2: (TS22, RNA in situ) PMID:14681479; (TS23, RNA in situ) PMID:16602821; 2 more
- Ccnb1: (TS28, RT-PCR)
- Ccnc: (TS28, RNA in situ) PMID:16602821; (TS23, RNA in situ) PMID:16602821
- Ccnd1 (cyclin D1): (TS28, RT-PCR); (TS28, RNA in situ) PMID:16602821; 1 more
- Ccnd2: (TS28, RNA in situ) PMID:16602821; (TS22, RNA in situ) PMID:14681479; 2 more
- Ccnd3: (TS23, RNA in situ) PMID:16602821; (TS28, RNA in situ) PMID:16602821
- Ccndbp1: (TS28, RT-PCR)
- Ccne1: (TS28, immunohistochemistry) PMID:20863901
- Ccng1: (TS28, RT-PCR)
- Ccnl2: (TS22, RNA in situ) PMID:14681479
- Ccnt1: (TS23, RNA in situ) PMID:16602821; (TS28, RNA in situ) PMID:16602821
- Ccr1l1: (TS28, RT-PCR)
- Ccr2 (C-C motif chemokine receptor 2): (TS28, RT-PCR)
- Ccr4: (TS23, RNA in situ) PMID:16602821; (TS28, RNA in situ) PMID:16602821
- Ccr5: (TS23, RNA in situ) PMID:16602821; (TS28, RT-PCR); 1 more
- Ccr6: (TS23, RNA in situ) PMID:16602821; (TS28, RNA in situ) PMID:16602821
- Ccr7: (TS28, RNA in situ) PMID:16602821; (TS23, RNA in situ) PMID:16602821
- Ccr8 (C-C motif chemokine receptor 8): (TS28, RNA in situ) PMID:16602821
- Ccr9: (TS28, RNA in situ) PMID:16602821; (TS23, RNA in situ) PMID:16602821
- Ccrl2: (TS28, RNA in situ) PMID:16602821; (TS23, RNA in situ) PMID:16602821
- Cd200: (TS28, RNA in situ) PMID:16602821; (TS23, RNA in situ) PMID:16602821
- Cd200r1: (TS28, RNA in situ) PMID:16602821; (TS23, RNA in situ) PMID:16602821
- Cd22: (TS28, RT-PCR)
- Cd247: (TS28, RNA in situ) PMID:16602821; (TS28, RT-PCR)
- Cd38: (TS28, RT-PCR); (TS22, RNA in situ) PMID:14681479
- Cd4: (TS28, RT-PCR)
- Cd40: (TS28, RT-PCR)
- Cd44: (TS28, RT-PCR)
- Cd47: (TS28, RT-PCR)
- Cd53: (TS28, RT-PCR)
- Cd55: (TS28, RT-PCR)
- Cd5l: (TS28, RNA in situ) PMID:16602821
- Cd7: (TS28, RT-PCR)
- Cd79b: (TS28, RT-PCR)
- Cd81: (TS22, RNA in situ) PMID:14681479
- Cd86: (TS28, RNA in situ) PMID:16602821; (TS23, RNA in situ) PMID:16602821
- Cdc14a: (TS22, RNA in situ) PMID:14681479
- Cdc40: (TS27, RNA in situ) PMID:16033648
- Cdc42: (TS28, RT-PCR)
- Cdc42ep1: (TS28, RNA in situ) PMID:16602821; (TS23, RNA in situ) PMID:16602821
- Cdc42ep4: (TS23, RNA in situ) PMID:16602821; (TS28, RNA in situ) PMID:16602821
- Cdc45: (TS28, RNA in situ) PMID:16602821; (TS28, immunohistochemistry) PMID:14614146; 1 more
- Cdc6: (TS28, RNA in situ) PMID:16602821
- Cdc73: (TS28, RNA in situ) PMID:16602821; (TS23, RNA in situ) PMID:16602821
- Cdca5: (TS22, RNA in situ) PMID:14681479
- Cdca7: (TS22, RNA in situ) PMID:14681479
- Cdh1: (TS28, RT-PCR); (TS28, RNA in situ) PMID:16602821
- Cdh10: (TS22, RNA in situ) PMID:14681479
- Cdh11: (TS28, RNA in situ) PMID:16602821; (TS24, RNA in situ) PMID:8853994; 2 more
- Cdh13: (TS22, RNA in situ) PMID:14681479; (TS22, RNA in situ) PMID:17953485; 1 more
- Cdh15: (TS23, RNA in situ) PMID:16602821; (TS28, RNA in situ) PMID:16602821
- Cdh18: (TS28, RNA in situ) PMID:16602821
- Cdh2: (TS28, immunohistochemistry) PMID:17278136; (TS22, RNA in situ) PMID:14681479; 1 more
- Cdh20 (cadherin 20): (TS22, RNA in situ) PMID:14681479; (TS28, RNA in situ) PMID:16602821
- Cdh22: (TS28, northern) PMID:10398531; (TS28, RNA in situ) PMID:16602821
- Cdh3: (TS22, RNA in situ) PMID:14681479; (TS28, RNA in situ) PMID:16602821
- Cdh4: (TS26, RNA in situ) PMID:9367432; (TS23, RNA in situ) PMID:16602821; 2 more
- Cdh5: (TS23, RNA in situ) PMID:16602821; (TS22, RNA in situ) PMID:14681479
- Cdh6: (TS28, RNA in situ) PMID:16602821; (TS22, RNA in situ) PMID:14681479
- Cdh8: (TS22, RNA in situ) PMID:17953485; (TS22, RNA in situ) PMID:14681479; 3 more
- Cdhr1: (TS28, RNA in situ) PMID:19580868; (TS28, RNA in situ) PMID:15226823; 1 more
- Cdipt: (TS22, RNA in situ) PMID:14681479
- Cdk1: (TS22, RNA in situ) PMID:14681479
- Cdk11b: (TS22, RNA in situ) PMID:14681479
- Cdk14: (TS22, RNA in situ) PMID:14681479
- Cdk17: (TS23, RNA in situ) PMID:16602821; (TS28, RNA in situ) PMID:16602821
- Cdk2: (TS22, RNA in situ) PMID:14681479
- Cdk4: (TS28, RNA in situ) PMID:16602821; (TS22, RNA in situ) PMID:14681479; 1 more
- Cdk5: (TS28, RT-PCR); (TS28, RNA in situ) PMID:16602821; 2 more
- Cdk5r1: (TS28, RNA in situ) PMID:16602821; (TS22, RNA in situ) PMID:14681479; 1 more
- Cdk5rap2: (TS23, RNA in situ) PMID:16602821; (TS28, RNA in situ) PMID:16602821
- Cdk6: (TS28, RNA in situ) PMID:16602821; (TS23, RNA in situ) PMID:16602821
- Cdkl3: (TS27, RNA in situ) PMID:20347982; (TS28, RNA in situ) PMID:20347982; 1 more
- Cdkn1a: (TS23, RNA in situ) PMID:16602821; (TS22, RNA in situ) PMID:14681479; 2 more
- Cdkn1b: (TS28, RNA in situ) PMID:16602821
- Cdkn1c: (TS22, RNA in situ) PMID:14681479; (TS23, RNA in situ) PMID:16602821; 1 more
- Cdkn2a: (TS23, RNA in situ) PMID:16602821; (TS28, RNA in situ) PMID:16602821
- Cdkn2b: (TS28, RNA in situ) PMID:16602821; (TS23, RNA in situ) PMID:16602821
- Cdkn2c: (TS28, RNA in situ) PMID:16602821; (TS23, RNA in situ) PMID:16602821; 1 more
- Cdkn2d: (TS28, RNA in situ) PMID:16602821
- Cdnf: (TS28, RT-PCR) PMID:17611540; (TS27, RNA in situ) PMID:17611540
- Cdo1: (TS22, RNA in situ) PMID:14681479
- Cdon: (TS28, RNA in situ) PMID:16602821
- Cdr1os: (TS28, RT-PCR) PMID:29887379
- Cdr2: (TS28, RNA in situ) PMID:16602821; (TS23, RNA in situ) PMID:16602821
- Cds2: (TS28, RNA in situ) PMID:16602821; (TS23, RNA in situ) PMID:16602821
- Cdx2: (TS28, RT-PCR)
- Ceacam1: (TS28, RNA in situ) PMID:16602821
- Ceacam14: (TS28, RNA in situ) PMID:16602821
- Cebpg: (TS27, RNA in situ) PMID:15618518
- Cebpz: (TS28, RT-PCR)
- Celf1: (TS27, RNA in situ) PMID:16033648
- Celf2: (TS27, RNA in situ) PMID:16033648; (TS23, RNA in situ) PMID:16602821; 1 more
- Celf4 (CUGBP, Elav-like family member 4): (TS27, RNA in situ) PMID:16033648
- Celf5: (TS27, RNA in situ) PMID:16033648
- Celf6: (TS27, RNA in situ) PMID:16033648
- Celsr2: (TS28, RT-PCR); (TS28, RNA in situ) PMID:11850187
- Celsr3: (TS23, RNA in situ) PMID:16602821; (TS25, RNA in situ) PMID:16487141; 5 more
- Cemip: (TS28, RNA in situ) PMID:16602821
- Cemip2: (TS22, RNA in situ) PMID:14681479; (TS22, RNA in situ) PMID:17953485
- Cep120: (TS23, RNA in situ) PMID:16602821; (TS28, RNA in situ) PMID:16602821
- Cep250: (TS28, RT-PCR)
- Cep295nl: (TS28, RT-PCR) PMID:16985004
- Cep83: (TS22, RNA in situ) PMID:34321999
- Cer1: (TS22, RNA in situ) PMID:17953485; (TS22, RNA in situ) PMID:14681479; 1 more
- Cerk: (TS22, RNA in situ) PMID:14681479
- Cert1 (ceramide transporter 1): (TS22, RNA in situ) PMID:14681479
- Ces2g: (TS22, RNA in situ) PMID:14681479
- Cfap410: (TS22, RNA in situ) PMID:14681479
- Cfdp1: (TS23, RNA in situ) PMID:16602821; (TS28, RNA in situ) PMID:16602821
- Cfh (complement component factor h): (TS28, RNA in situ) PMID:16602821; (TS23, RNA in situ) PMID:16602821
- Cfl1: (TS26, RNA in situ) PMID:16919471
- Cflar: (TS23, RNA in situ) PMID:16602821; (TS28, RNA in situ) PMID:16602821
- Cftr: (TS28, RT-PCR)
- Chaf1b: (TS22, RNA in situ) PMID:14681479
- Chat: (TS23, RNA in situ) PMID:16602821; (TS28, RNA in situ) PMID:16602821
- Chchd3: (TS23, RNA in situ) PMID:16602821; (TS28, RNA in situ) PMID:16602821
- Chd2: (TS28, RNA in situ) PMID:30277262; (TS22, RNA in situ) PMID:14681479
- Chd5: (TS28, immunohistochemistry) PMID:24120991; (TS28, RT-PCR) PMID:24120991; 1 more
- Chd7: (TS28, RNA in situ) PMID:30277262; (TS28, RNA in situ) PMID:16602821; 3 more
- Chd8: (TS27, RNA in situ) PMID:30574290; (TS27, RNA in situ) PMID:30277262; 4 more
- Chdh: (TS22, RNA in situ) PMID:14681479
- Chga: (TS28, RT-PCR)
- Chgb: (TS23, RNA in situ) PMID:16602821; (TS28, RNA in situ) PMID:16602821; 1 more
- Chic1: (TS28, RNA in situ) PMID:16602821; (TS23, RNA in situ) PMID:16602821
- Chmp2b: (TS28, western) PMID:25698751; (TS28, immunohistochemistry) PMID:25698751
- Chmp4b: (TS28, western) PMID:25698751
- Chn1: (TS28, RNA in situ) PMID:16602821
- Chn2: (TS23, RNA in situ) PMID:16602821; (TS28, RNA in situ) PMID:16602821
- Chodl: (TS22, RNA in situ) PMID:14681479; (TS22, RNA in situ) PMID:34321999
- Chrd: (TS22, RNA in situ) PMID:14681479; (TS23, RNA in situ) PMID:16602821; 1 more
- Chrdl1: (TS28, RNA in situ) PMID:11401399
- Chrm1: (TS23, RNA in situ) PMID:16602821; (TS28, RNA in situ) PMID:16602821
- Chrm2: (TS28, RNA in situ) PMID:16602821; (TS23, RNA in situ) PMID:16602821
- Chrm3: (TS23, RNA in situ) PMID:16602821; (TS22, RNA in situ) PMID:14681479; 1 more
- Chrm4: (TS28, RNA in situ) PMID:16602821; (TS23, RNA in situ) PMID:16602821; 1 more
- Chrm5: (TS28, RNA in situ) PMID:16602821; (TS23, RNA in situ) PMID:16602821
- Chrna2: (TS28, RT-PCR)
- Chrna3: (TS28, RNA in situ) PMID:16602821; (TS23, RNA in situ) PMID:16602821
- Chrna4: (TS22, RNA in situ) PMID:14681479; (TS22, RNA in situ) PMID:17953485
- Chrna5: (TS22, RNA in situ) PMID:34321999
- Chrna6: (TS28, RNA in situ) PMID:16602821
- Chrna7: (TS23, RNA in situ) PMID:16602821; (TS28, RNA in situ) PMID:16602821
- Chrnb2: (TS22, RNA in situ) PMID:14681479; (TS28, RNA in situ) PMID:16602821
- Chrnb3: (TS28, RNA in situ) PMID:16602821
- Chrnb4: (TS22, RNA in situ) PMID:17953485; (TS22, RNA in situ) PMID:14681479; 1 more
- Chst1: (TS22, RNA in situ) PMID:14681479
- Chst15: (TS22, RNA in situ) PMID:14681479
- Chst2: (TS22, RNA in situ) PMID:14681479
- Chst3: (TS28, RT-PCR)
- Chuk: (TS28, RT-PCR)
- Ciita: (TS28, RNA in situ) PMID:16602821; (TS23, RNA in situ) PMID:16602821
- Cimip2c: (TS23, RNA in situ) PMID:16602821
- Cirbp: (TS27, RNA in situ) PMID:16033648
- Cisd2: (TS28, RNA in situ) PMID:16602821
- Cit: (TS28, RNA in situ) PMID:16602821
- Cited2: (TS22, RNA in situ) PMID:14681479
- Ckb: (TS22, RNA in situ) PMID:14681479; (TS23, RNA in situ) PMID:16602821; 1 more
- Ckm: (TS22, RNA in situ) PMID:14681479
- Ckmt1: (TS28, RNA in situ) PMID:16602821; (TS22, RNA in situ) PMID:14681479
- Clca2 (chloride channel accessory 2): (TS28, RT-PCR)
- Clca3a1: (TS28, RNA in situ) PMID:19210762; (TS28, RT-PCR) PMID:19210762
- Clca3a2: (TS28, RT-PCR) PMID:19210762
- Clca3b: (TS28, RT-PCR) PMID:19210762; (TS28, RNA in situ) PMID:19210762
- Clcn1 (chloride channel, voltage-sensitive 1): (TS23, RNA in situ) PMID:16602821; (TS28, RNA in situ) PMID:16602821
- Clcn2: (TS28, RNA in situ) PMID:16602821; (TS23, RNA in situ) PMID:16602821
- Cldn1: (TS28, RNA in situ) PMID:16602821; (TS23, RNA in situ) PMID:16602821
- Cldn5: (TS28, RT-PCR) PMID:14614146; (TS28, RNA in situ) PMID:16602821
- Clgn (calmegin): (TS28, RT-PCR)
- Clip3: (TS26, western) PMID:23482493
- Clmp: (TS26, RNA in situ) PMID:33408624; (TS27, RNA in situ) PMID:33408624; 1 more
- Cln3: (TS28, RNA in situ) PMID:16602821; (TS26, RNA in situ) PMID:27453211
- Cln5: (TS28, RNA in situ) PMID:16602821
- Cln6: (TS28, RNA in situ) PMID:16602821; (TS23, RNA in situ) PMID:16602821
- Cln8: (TS28, RNA in situ) PMID:16602821
- Clock: (TS28, western) PMID:41501308
- Clpb: (TS28, western) PMID:41424860
- Clptm1: (TS28, knock-in reporter) PMID:38942471
- Clstn1 (calsyntenin 1): (TS23, RNA in situ) PMID:16602821; (TS28, RNA in situ) PMID:16602821; 1 more
- Clstn2: (TS28, RNA in situ) PMID:24613359
- Clstn3: (TS28, RNA in situ) PMID:24613359
- Clu: (TS28, RNA in situ) PMID:16602821; (TS23, RNA in situ) PMID:16602821
- Clybl: (TS22, RNA in situ) PMID:14681479
- Cmas: (TS22, RNA in situ) PMID:14681479
- Cmklr1: (TS23, RNA in situ) PMID:16602821; (TS28, RNA in situ) PMID:16602821
- Cmklr2: (TS27, RT-PCR) PMID:24589776; (TS28, RT-PCR) PMID:24589776
- Cmpk1: (TS22, RNA in situ) PMID:14681479
- Cmtm5: (TS28, RNA in situ) PMID:16602821; (TS23, RNA in situ) PMID:16602821
- Cmtr1: (TS27, RNA in situ) PMID:16033648
- Cnbp (cellular nucleic acid binding protein): (TS27, RNA in situ) PMID:16033648; (TS28, RT-PCR)
- Cnih1: (TS22, RNA in situ) PMID:14681479
- Cnih2: (TS22, RNA in situ) PMID:14681479
- Cnih3: (TS22, RNA in situ) PMID:14681479
- Cnmd: (TS28, RNA in situ) PMID:16602821; (TS23, RNA in situ) PMID:16602821
- Cnn2: (TS28, RNA in situ) PMID:16602821
- Cnnm2: (TS23, RNA in situ) PMID:16602821; (TS28, RNA in situ) PMID:16602821
- Cnot1: (TS28, RNA in situ) PMID:16602821; (TS22, RNA in situ) PMID:14681479; 1 more
- Cnot10: (TS28, western) PMID:21741365
- Cnot2: (TS28, western) PMID:21741365
- Cnot3: (TS28, western) PMID:21741365
- Cnot4: (TS27, RNA in situ) PMID:16033648
- Cnot6: (TS22, RNA in situ) PMID:14681479; (TS28, western) PMID:21741365
- Cnot6l: (TS28, western) PMID:21741365
- Cnot7: (TS28, western) PMID:21741365
- Cnot8: (TS28, western) PMID:21741365
- Cnot9: (TS28, western) PMID:21741365
- Cnp: (TS28, immunohistochemistry) PMID:18651664; (TS28, immunohistochemistry) PMID:21545793
- Cnr1: (TS22, RNA in situ) PMID:14681479; (TS28, RT-PCR); 2 more
- Cnr2 (cannabinoid receptor 2): (TS28, RNA in situ) PMID:16602821; (TS23, RNA in situ) PMID:16602821
- Cntfr: (TS28, RNA in situ) PMID:16602821; (TS23, RNA in situ) PMID:16602821
- Cntn1: (TS22, RNA in situ) PMID:14681479; (TS22, RNA in situ) PMID:34321999
- Cntn2: (TS22, immunohistochemistry) PMID:9880599; (TS27, immunohistochemistry) PMID:11329126; 1 more
- Cntn3: (TS22, RNA in situ) PMID:14681479
- Cntn4: (TS28, RNA in situ) PMID:16602821
- Coil: (TS28, western) PMID:28337219; (TS28, immunohistochemistry) PMID:28337219
- Col18a1: (TS22, RNA in situ) PMID:14681479
- Col20a1 (collagen, type XX, alpha 1): (TS28, RNA in situ) PMID:16602821
- Col28a1: (TS27, immunohistochemistry) PMID:20830809
- Col4a1: (TS28, RT-PCR); (TS22, RNA in situ) PMID:14681479
- Col4a3: (TS27, RNA in situ) PMID:16033648
- Col6a1: (TS22, RNA in situ) PMID:14681479
- Col9a2: (TS28, RNA in situ) PMID:16602821
- Col9a3: (TS23, RNA in situ) PMID:16602821; (TS28, RNA in situ) PMID:16602821
- Colgalt2: (TS28, RNA in situ) PMID:16602821; (TS23, RNA in situ) PMID:16602821
- Comt: (TS23, RNA in situ) PMID:16602821; (TS28, immunohistochemistry) PMID:14614146; 3 more
- Copg1: (TS22, RNA in situ) PMID:14681479
- Cops2: (TS22, RNA in situ) PMID:14681479
- Cops5: (TS27, RNA in situ) PMID:15618518; (TS27, RNA in situ) PMID:16033648
- Cops6: (TS27, RNA in situ) PMID:15618518
- Cops7b: (TS28, RNA in situ) PMID:16602821
- Coro1c: (TS27, western) PMID:15813925; (TS28, western) PMID:15813925; 2 more
- Cort: (TS23, RNA in situ) PMID:16602821; (TS28, RNA in situ) PMID:16602821
- Cox10: (TS22, RNA in situ) PMID:14681479
- Cox4i1: (TS28, RT-PCR)
- Cox4i2: (TS22, RNA in situ) PMID:14681479
- Cox5a: (TS22, RNA in situ) PMID:14681479
- Cox5b: (TS22, RNA in situ) PMID:14681479
- Cox5b-ps (cytochrome c oxidase subunit 5B, pseudogene): (TS22, RNA in situ) PMID:14681479
- Cox6a1: (TS22, RNA in situ) PMID:14681479
- Cox6b1: (TS22, RNA in situ) PMID:14681479
- Cox6c: (TS22, RNA in situ) PMID:14681479
- Cox7a2l: (TS22, RNA in situ) PMID:14681479
- Cox7b: (TS22, RNA in situ) PMID:14681479
- Cox7c: (TS22, RNA in situ) PMID:14681479
- Coxfa4: (TS22, RNA in situ) PMID:14681479
- Cp: (TS28, RNA in situ) PMID:16602821; (TS23, RNA in situ) PMID:16602821; 1 more
- Cpa6: (TS28, RNA in situ) PMID:15950771; (TS28, RT-PCR) PMID:15950771
- Cpd: (TS22, RNA in situ) PMID:14681479
- Cpe: (TS28, RNA in situ) PMID:16602821; (TS23, RNA in situ) PMID:16602821; 1 more
- Cpeb4: (TS27, RNA in situ) PMID:16033648
- Cplx1: (TS23, RNA in situ) PMID:16602821; (TS28, RNA in situ) PMID:16602821
- Cpsf1: (TS27, RNA in situ) PMID:16033648
- Cpsf4l (cleavage and polyadenylation specific factor 4-like): (TS23, RNA in situ) PMID:16602821; (TS28, RNA in situ) PMID:16602821
- Cpsf7: (TS27, RNA in situ) PMID:16033648
- Cpt1a: (TS22, RNA in situ) PMID:14681479
- Cpt1c: (TS22, RNA in situ) PMID:14681479; (TS28, RNA in situ) PMID:16602821
- Cpt2: (TS23, RNA in situ) PMID:16602821; (TS28, RNA in situ) PMID:16602821
- Cpxm1: (TS22, RNA in situ) PMID:14681479
- Cpz: (TS22, RNA in situ) PMID:14681479
- Cr1l: (TS28, RT-PCR)
- Cracd: (TS27, RNA in situ) PMID:31234534
- Crat: (TS22, RNA in situ) PMID:14681479
- Crb3 (crumbs family member 3): (TS28, RNA in situ) PMID:16602821; (TS23, RNA in situ) PMID:16602821
- Creb3l2: (TS26, RNA in situ) PMID:21194568
- Creb3l4: (TS28, RNA in situ) PMID:16602821
- Crebzf: (TS22, RNA in situ) PMID:14681479; (TS23, RNA in situ) PMID:16602821; 1 more
- Crh (corticotropin releasing hormone): (TS23, RNA in situ) PMID:16602821; (TS28, RNA in situ) PMID:16602821
- Crhr2: (TS28, RT-PCR) PMID:15514029; (TS23, RNA in situ) PMID:16602821; 1 more
- Crim1: (TS28, RNA in situ) PMID:16602821; (TS23, RNA in situ) PMID:16602821
- Crip2: (TS28, immunohistochemistry) PMID:21601656
- Crk: (TS28, RNA in situ) PMID:16602821
- Crkl: (TS23, RNA in situ) PMID:16602821; (TS28, RT-PCR) PMID:14614146; 1 more
- Crls1: (TS22, RNA in situ) PMID:14681479
- Crnkl1: (TS27, RNA in situ) PMID:16033648
- Crot: (TS28, RNA in situ) PMID:28335007
- Crtac1: (TS23, RNA in situ) PMID:21817055; (TS22, western) PMID:21817055
- Crx: (TS22, immunohistochemistry) PMID:19936203
- Crxos: (TS23, RNA in situ) PMID:16602821; (TS28, RNA in situ) PMID:16602821
- Cry2: (TS22, RNA in situ) PMID:14681479
- Cryab: (TS28, RNA in situ) PMID:16602821; (TS23, RNA in situ) PMID:16602821
- Crygb: (TS23, RNA in situ) PMID:16602821; (TS28, RNA in situ) PMID:16602821
- Cryge: (TS28, RNA in situ) PMID:16602821
- Cryzl1: (TS22, RNA in situ) PMID:14681479
- Cs: (TS22, RNA in situ) PMID:14681479; (TS22, RNA in situ) PMID:17626619
- Csad: (TS27, RNA in situ) PMID:16033648; (TS28, western) PMID:26327310
- Cse1l (chromosome segregation 1 like): (TS22, immunohistochemistry) PMID:20881139
- Csf1: (TS28, RT-PCR) PMID:20504948
- Csf1r: (TS28, RNA in situ) PMID:16602821; (TS23, RNA in situ) PMID:16602821
- Csgalnact1: (TS22, RNA in situ) PMID:14681479
- Csl: (TS22, RNA in situ) PMID:17626619; (TS22, RNA in situ) PMID:14681479
- Csmd1 (CUB and Sushi multiple domains 1): (TS23, RNA in situ) PMID:16547280
- Csn3: (TS28, RNA in situ) PMID:16602821
- Csnk1d (casein kinase 1, delta): (TS28, RNA in situ) PMID:16602821
- Csnk1e: (TS22, RNA in situ) PMID:14681479; (TS28, RNA in situ) PMID:16602821
- Csnk1g1: (TS23, RNA in situ) PMID:16602821; (TS28, RNA in situ) PMID:16602821
- Csnk1g3: (TS28, RNA in situ) PMID:16602821; (TS23, RNA in situ) PMID:16602821
- Csnk2a1: (TS22, RNA in situ) PMID:14681479; (TS28, RT-PCR); 1 more
- Csnk2a2: (TS22, RNA in situ) PMID:14681479
- Cspg4: (TS27, immunohistochemistry) PMID:11329183
- Cspg5: (TS28, RNA in situ) PMID:16602821
- Csrnp3: (TS28, RT-PCR) PMID:17433858
- Csrp1: (TS22, RNA in situ) PMID:14681479
- Cst3: (TS23, RNA in situ) PMID:16602821; (TS28, RNA in situ) PMID:16602821
- Ctcf: (TS27, RNA in situ) PMID:15618518; (TS28, RT-PCR)
- Ctf2: (TS24, RNA in situ) PMID:15051883
- Ctnna1: (TS22, RNA in situ) PMID:14681479
- Ctnna2: (TS22, RNA in situ) PMID:14681479
- Ctnnb1: (TS22, RNA in situ) PMID:14681479; (TS28, RT-PCR)
- Ctnnd1 (catenin delta 1): (TS28, RNA in situ) PMID:16602821; (TS23, RNA in situ) PMID:16602821
- Ctps1: (TS22, RNA in situ) PMID:14681479
- Ctps2: (TS22, RNA in situ) PMID:14681479
- Ctsc: (TS28, RT-PCR); (TS28, RNA in situ) PMID:16602821
- Ctsd: (TS23, RNA in situ) PMID:16602821; (TS28, RNA in situ) PMID:16602821
- Ctsk: (TS28, RNA in situ) PMID:16602821; (TS23, RNA in situ) PMID:16602821
- Ctsl: (TS23, RNA in situ) PMID:16602821; (TS28, RNA in situ) PMID:16602821
- Cul5: (TS26, knock-in reporter) PMID:30269386; (TS24, knock-in reporter) PMID:30269386; 1 more
- Cux1: (TS23, RNA in situ) PMID:16602821; (TS22, RNA in situ) PMID:14681479; 2 more
- Cx3cl1: (TS23, RNA in situ) PMID:16602821; (TS28, RNA in situ) PMID:16602821
- Cx3cr1: (TS28, knock-in reporter) PMID:36280666
- Cxadr: (TS27, northern) PMID:10814828; (TS26, RNA in situ) PMID:16841169; 7 more
- Cxcl1: (TS23, RNA in situ) PMID:16602821; (TS28, RNA in situ) PMID:16602821
- Cxcl12: (TS28, RT-PCR); (TS22, RNA in situ) PMID:14681479; 1 more
- Cxcl13: (TS28, RNA in situ) PMID:16602821
- Cxcl15 (C-X-C motif chemokine ligand 15): (TS23, RNA in situ) PMID:16602821; (TS28, RNA in situ) PMID:16602821
- Cxcl5: (TS28, RNA in situ) PMID:16602821; (TS23, RNA in situ) PMID:16602821
- Cxcl9: (TS23, RNA in situ) PMID:16602821; (TS28, RNA in situ) PMID:16602821
- Cxcr3: (TS28, RT-PCR)
- Cxcr4: (TS27, immunohistochemistry) PMID:20681075; (TS28, RNA in situ) PMID:16602821; 1 more
- Cxcr5: (TS23, RNA in situ) PMID:16602821; (TS28, RNA in situ) PMID:16602821
- Cxcr6: (TS28, RNA in situ) PMID:16602821; (TS23, RNA in situ) PMID:16602821
- Cxxc1 (CXXC finger protein 1): (TS27, RNA in situ) PMID:15618518; (TS23, RNA in situ) PMID:16602821; 1 more
- Cybb: (TS28, RT-PCR)
- Cybrd1: (TS28, RNA in situ) PMID:16602821; (TS23, RNA in situ) PMID:16602821
- Cyc1: (TS22, RNA in situ) PMID:14681479
- Cyfip1: (TS24, RNA in situ) PMID:9756361
- Cyfip2 (cytoplasmic FMR1 interacting protein 2): (TS28, RNA in situ) PMID:16602821; (TS23, RNA in situ) PMID:16602821
- Cyp11a1: (TS26, immunohistochemistry) PMID:14576192
- Cyp19a1: (TS28, RNA in situ) PMID:16602821; (TS23, RNA in situ) PMID:16602821
- Cyp27a1: (TS23, RNA in situ) PMID:16602821; (TS28, RNA in situ) PMID:16602821
- Cyp2j6: (TS22, RNA in situ) PMID:14681479
- Cyp2j9: (TS22, RNA in situ) PMID:14681479
- Cyp4f13: (TS22, RNA in situ) PMID:14681479
- Cyp4v3: (TS23, RNA in situ) PMID:16602821; (TS28, RNA in situ) PMID:16602821
- Cyp51: (TS22, RNA in situ) PMID:14681479
- Cyp7b1: (TS28, RT-PCR)
- Cysltr1: (TS28, RNA in situ) PMID:16602821; (TS23, RNA in situ) PMID:16602821
- D630045J12Rik: (TS23, RNA in situ) PMID:16602821; (TS28, RNA in situ) PMID:16602821
- Daam2: (TS23, RNA in situ) PMID:15464228; (TS22, RNA in situ) PMID:15464228
- Dab1 (disabled 1): (TS23, RNA in situ) PMID:16602821; (TS22, RNA in situ) PMID:14681479; 1 more
- Dab2: (TS28, RNA in situ) PMID:16602821; (TS23, RNA in situ) PMID:16602821
- Dach2: (TS22, RNA in situ) PMID:11287190
- Dad1: (TS28, RT-PCR)
- Dag1: (TS28, immunohistochemistry) PMID:15351499; (TS28, RT-PCR)
- Dap3: (TS23, RNA in situ) PMID:16602821; (TS28, RNA in situ) PMID:16602821
- Dapk1: (TS23, RNA in situ) PMID:16602821; (TS28, RNA in situ) PMID:16602821
- Dars1: (TS22, RNA in situ) PMID:14681479
- Dars2: (TS22, RNA in situ) PMID:14681479
- Dazap1: (TS27, RNA in situ) PMID:16033648; (TS22, RNA in situ) PMID:14681479
- Dazl (deleted in azoospermia-like): (TS27, RNA in situ) PMID:16033648
- Dbn1: (TS28, knock-in reporter) PMID:24194600
- Dbnl: (TS28, RNA in situ) PMID:16602821; (TS23, RNA in situ) PMID:16602821
- Dbx1: (TS28, knock-in reporter)
- Dcc: (TS28, RNA in situ) PMID:16602821
- Dcdc5: (TS22, RNA in situ) PMID:16869982
- Dchs1 (dachsous cadherin related 1): (TS28, RNA in situ) PMID:16059920
- Dck: (TS22, RNA in situ) PMID:14681479
- Dclk1: (TS28, RNA in situ) PMID:16602821; (TS28, RNA in situ) PMID:33485913; 2 more
- Dclk2: (TS27, RNA in situ) PMID:18075264; (TS22, RNA in situ) PMID:14681479
- Dclre1b (DNA cross-link repair 1B): (TS27, RNA in situ) PMID:16033648
- Dctn2: (TS28, knock-in reporter) PMID:24194600
- Dcx: (TS28, northern) PMID:9837748; (TS23, RNA in situ) PMID:16602821; 4 more
- Ddah1: (TS22, RNA in situ) PMID:14681479
- Ddi1: (TS22, RNA in situ) PMID:29788202
